Disease: peroxisome biogenesis disorder 11B
Species: Danio rerio
Database: Alliance of Genome Resources disease annotations
Description: A peroxisomal biogenesis disorder that is characterized by the overlapping phenotypes of neonatal adrenoleukodystrophy and infantile Refsum disease and that has material basis in homozygous mutation in the PEX13 gene on chromosome 2p15.
Identifier: DOID:0081439
Synonyms: PBD11B
Parent terms: is a autosomal recessive disease; is a peroxisomal biogenesis disorder
Evidence codes: IEA electronic annotation

Associated genes (1):
- pex13 (peroxisomal biogenesis factor 13): implicated via orthology, IEA based on PEX13 (Hsa)
